Organism: Mus musculus
Source: miEAA, NPInter precursor

microRNAs (2):
- mmu-mir-145a
- mmu-mir-212

microRNA set: NONMMUG001272
